Gene set: GOBP_NEUROTRANSMITTER_RECEPTOR_LOCALIZATION_TO_POSTSYNAPTIC_SPECIALIZATION_MEMBRANE
Species: Mus musculus
Database: MSigDB 2026.2.Mm, GO biological process
Description: neurotransmitter receptor localization to postsynaptic specialization membrane
Exact source: GO:0099645

Members (54):
Adam10, Adam22, C1ql2, C1ql3, Cacna2d2, Cacng2, Cacng3, Cacng7, Camk2a, Cnih3, Dag1, Dlg1, Dlg2, Dlg4, Epb41l3, Erbb2, Erbb4, Exoc4, Gabarap, Ghsr, Git1, Gnai1, Gpc4, Gpc6, Gphn,
Gpsm2, Gsk3b, Hras, Iqsec2, Kalrn, Kif2c, Lgi1, Lhfpl4, Magi2, Map2k1, Nbea, Neto1, Neto2, Nptx1, Nptx2, Nptxr, Nrxn3, Ogt, Olfm1, Olfm2, Prkcz, Rap1a, Rapgef4, Rapsn, Tmem108,
Tnik, Traf6, Vps26b, Vwc2
